# UBP1 (upstream binding protein 1)

Organism: Homo sapiens
Source: ChEA3 tissue library, lymphatic
Content: genes co-expressed with the factor in samples of this tissue

Co-expressed genes (300):
SFPQ, TAF4, HNRNPH1, THAP12, RBBP6, PURB, HNRNPD, CPSF7, PPP4R3A, FAM120A, PCMTD2, PHF10, AHSA2P, PBX2, ZC3H18, CNOT11, YTHDC1, SENP6, PPP1CC, MSL1, ZBTB12, AKAP17A, STT3B, RFXAP, PRP4K,
FNTA, RPL26, HNRNPUL1, TSLIG3B, FBXO11, CELF1, PSIP1, SRSF11, U2AF2, VHL, DCAF16, LSM14B, CGGBP1, ASXL1, EIF3E, OGA, CDV3, PPP3R1, TATDN2, WDR82, CREBZF, CCDC39, NFATC2IP, DCAF8, RBM6,
ZC3H11A, RPS17, UBQLN4, KHDRBS1, C2CD5, MT-ND4, DDX42, MARK3, HNRNPA3, TNRC6A, BRD7, SYNCRIP, FNBP4, RNF220, SF3B1, ACIN1, RPL6, ETS1, ZMAT1, USP7, SH2B1, LUC7L2, RPS24, CH507-9B2.9, SUZ12,
SMARCD1, SETD1A, CACTIN, ARGLU1, KDM3B, DHX33, FBXO46, PABPC1P7, MLLT6, ILF3, PRPF19, RP11-56M3.1, RXRB, MT-CO1, UBE2Z, TMEM248, BRD9, AGL, URI1, GLYR1, LRRC39, CCDC14, HNRNPL, ZNF12, SAFB2,
OGT, CDK11B, ZBTB18, HNRNPDL, CARMIL2, HNRNPUL2, C21orf140, ERCC5, RBM15B, PPP3CB, SRSF6, ZC3H7A, PRRC2A, THOC1, FBRS, LANCL1, CHMP4B, GNAI2, PABIR2, UBE2E1, MINK1, ADAT2, GTPBP6, HP1BP3, ZFP62,
NPHP3, LUC7L3, SMARCD2, MTX3, FIZ1, PIANP, ZFP91, KHNYN, KPNB1, UPF3A, RBM26, FCF1, UBE2G2, ANKRD11, FAM111A, PAPOLA, GLS, CLSTN1, IPO8, MRPS25, UBQLNL, MT-CO2, PIP4K2B, DDX17, GNB1,
NKTR, INTS6L, RRP1B, RYBP, MAGEE1, USP32P1, TTC14, USP12, SF3A2, TRAK1, BTBD2, YBX1, PPP4R3B, ACTR2, KHSRP, ZNF783, TRIM44, FRS3, MT-ND5, PRPF39, DCAF17, ATXN7L3, MSANTD2, WDR75, SNRNP70,
SF1, MBTD1, DCAF15, TAF15, DYNLL2, SET, COTL1, EEF1G, POFUT2, GTPBP2, IFT80, BMI1, ZBTB14, ANKIB1, MTMR10, SENP3, KCTD2, CTD-3199J23.6, DVL3, CUL4A, ARF6, SYNGAP1, PABPN1, SART1, ATG14,
KMT5A, MEN1, PSME3IP1, PPP2R5E, SLC25A36, MKRN1, AKT2, TNK2, SUDS3, NSUN2, EPM2AIP1, ZC3H7B, RP11-488L18.4, SPINDOC, SEPTIN9, CFAP53, PAXBP1, CDC16, ATP6V1G2, RP11-110I1.5, TRIM66, LBH, PCNP, BAG6, STX16,
CCNT2, FBXO41, JADE2, PJVK, GTF2IP4, PATZ1, RPL14, PPP2R3B, ADNP, BRD2, GSK3A, MT-ND2, GSPT1, MSL2, NIPA1, MTND4P26, WDR26, ANKRD13A, PHRF1, TIA1, RBM25, IKBKB, NPM1, U2AF1, NCOA5,
INO80E, ARHGEF1, TNKS2, ARHGAP42, PRPF38B, PNISR, FRA10AC1, MTMR1, ABHD17A, PRR14, RNF44, SRF, CDK13, CSNK1E, AC105052.1, OSTCP1, NAP1L3, RBM17, FCHSD1, PNMA1, GPCPD1, CCDC88B, PARP12, PDCD2, TUBGCP6,
KMT2B, HNRNPA2B1, GIGYF1, RBM27, CBLN3, NCBP2, ZBTB40, FBXL3, CTD-2331H12.5, RHOQ, PI4K2B, YTHDC2, BICDL1, LENG8, UPF1, KHDC4, PGBDF, FUS, AC006449.1, AC006449.2, FAM78A, GOLGA6L9, NOP9, CMIP, MORF4L1
